# positive regulation of intracellular signal transduction

Organism: Macaca mulatta
Source: Gene Ontology annotations
Aspect: biological process
Further genes annotated only to more specific terms: 779
Evidence codes: IEA electronic annotation

Any process that activates or increases the frequency, rate or extent of intracellular signal transduction.

Genes annotated directly: involved in, IEA (38):
ACVR1, AIFM3, ARHGAP6, ARRB1, ARRB2, AVPR2, BMP6, CASR, CDH5, CLEC6A, EFNA1, EPHA4, FGF1, GRM5, ITGAV, JAK2, LAMTOR2, LAMTOR3, MAP4K4, MID1, MID2, MINK1, P2RX4, PDGFB, PECAM1,
PLCG2, PLPP3, PTK2B, PTPN11, PTPRJ, SEMA4D, TAB1, TEK, TNFSF11, TNIK, TREM2, UBE2N, VWF

Identifier: GO:1902533
Synonyms: positive regulation of intracellular signaling chain; up regulation of intracellular signal transduction; up regulation of intracellular signaling chain; up-regulation of intracellular signal transduction; up-regulation of intracellular signaling chain; upregulation of intracellular signal transduction
Parent terms: is a positive regulation of signal transduction; is a regulation of intracellular signal transduction
Regulates: positively regulates intracellular signal transduction
Child terms with annotated genes: positive regulation of thyroid hormone receptor signaling pathway (3); positive regulation of TOR signaling (76); positive regulation of intracellular steroid hormone receptor signaling pathway (9); positive regulation of toll-like receptor 3 signaling pathway (4); positive regulation of toll-like receptor 7 signaling pathway (5); positive regulation of toll-like receptor 8 signaling pathway (3); positive regulation of toll-like receptor 9 signaling pathway (11); positive regulation of hippo signaling (16); positive regulation of peroxisome proliferator activated receptor signaling pathway (6); positive regulation of canonical NF-kappaB signal transduction (157); positive regulation of MAPK cascade (293); positive regulation of retinoic acid receptor signaling pathway (4); positive regulation of calcium-mediated signaling (32); positive regulation of small GTPase mediated signal transduction (51); positive regulation of phosphatidylinositol 3-kinase/protein kinase B signal transduction (136); positive regulation of SMAD protein signal transduction (31); positive regulation of stress-activated protein kinase signaling cascade (15); positive regulation of nucleotide-binding domain, leucine rich repeat containing receptor signaling pathway (5); positive regulation of vitamin D receptor signaling pathway (5); positive regulation of protein kinase C signaling (3); positive regulation of inflammasome-mediated signaling pathway (24); positive regulation of cGAS/STING signaling pathway (15); positive regulation of nitric oxide-cGMP mediated signal transduction (2); positive regulation of cAMP/PKA signal transduction (15); positive regulation of phospholipase C/protein kinase C signal transduction (4); positive regulation of endoplasmic reticulum unfolded protein response (7); positive regulation of MDA-5 signaling pathway (3); positive regulation of RIG-I signaling pathway (12); positive regulation of non-canonical NF-kappaB signal transduction (45); positive regulation of signal transduction by p53 class mediator (26); positive regulation of cell cycle checkpoint (9); positive regulation of hypoxia-inducible factor-1alpha signaling pathway (2); positive regulation of SREBP signaling pathway (3); positive regulation of intrinsic apoptotic signaling pathway (32)
